# phosphatidate cytidylyltransferase activity

Organism: Escherichia coli K-12
Source: Gene Ontology annotations
Aspect: molecular function
Evidence codes: EXP inferred from experiment; IBA biological aspect of ancestor; IDA direct assay; IEA electronic annotation

Catalysis of the reaction: CTP + phosphatidate = diphosphate + CDP-diacylglycerol.

Genes annotated directly (2):
- cdsA (CDP-diglyceride synthetase): enables, EXP PMID:2995359; IDA PMID:30751; IEA; IBA
- ynbB (putative CDP-diglyceride synthase): enables, IEA

Identifier: GO:0004605
Synonyms: CDP-diacylglycerol synthase activity; CDP-diglyceride diphosphorylase activity; CDP-diglyceride pyrophosphorylase activity; CDP-diglyceride synthase activity
Parent terms: is a cytidylyltransferase activity
